Organism: Homo sapiens
Source: CellMarker 2.0
Tissue: Liver
Condition: normal

Marker genes (7):
- alpha-SMA: experiment (PMID 14739096, 15843085, 18508359)
- alpha-smooth muscle actin: experiment (PMID 26407160)
- FAP (fibroblast activation protein alpha): experiment (PMID 12028401)
- GFAP (glial fibrillary acidic protein): experiment (PMID 18508359)
- LRAT (lecithin retinol acyltransferase): experiment (PMID 18544127)
- NGFR (nerve growth factor receptor): reported as CD271; experiment (PMID 24831840)
- Synaptophysin: experiment (PMID 10595912)

Cell type: Ito cell (hepatic stellate cell), Liver
Cell Ontology: CL:0000632
Papers: Synaptophysin: A novel marker for human and rat hepatic stellate cells. The American journal of pathology 1999 (PMID 10595912) | Intrahepatic expression of the hepatic stellate cell marker fibroblast activation protein correlates with the degree of fibrosis in hepatitis C virus infection. Liver 2002 (PMID 12028401) | Commitment of bone marrow cells to hepatic stellate cells in mouse. Journal of hepatology 2004 (PMID 14739096) | Alpha-SMA expression in hepatic stellate cells and quantitative analysis of hepatic fibrosis in cirrhosis and in recurrent chronic hepatitis after liver transplantation. Digestive and liver disease : official journal of the Italian Society of 2005 (PMID 15843085) | Glial fibrillary acidic protein as an early marker of hepatic stellate cell activation in chronic and posttransplant recurrent hepatitis C. Liver transplantation : official publication of the American Association for the 2008 (PMID 18508359) | Lecithin: retinol acyltransferase protein is distributed in both hepatic stellate cells and endothelial cells of normal rodent and human liver. Liver international : official journal of the International Association for the 2008 (PMID 18544127) | TEMPORARY REMOVAL: CD271 identifies functional human hepatic stellate cells, which localize in peri-sinusoidal and portal areas in liver after partial hepatectomy. Cytotherapy 2014 (PMID 24831840) | All-In-One: Advanced preparation of Human Parenchymal and Non-Parenchymal Liver Cells. PloS one 2015 (PMID 26407160)
